Leukocyte adhesion deficiency type 1
Homo sapiens, Enrichr library Rare Diseases GeneRIF ARCHS4 Predictions

Set type: genes associated with a disease
Resource: https://www.ncbi.nlm.nih.gov/gene/about-generif

Genes (200):
ABTB1, AC018755.18, ADA2, ADAM8, ADCY7, ADGRE2, ADGRE5, AKNA, ALOX5, AOAH, AP5B1, APBB1IP, APOBR, ARAP1, ARHGAP25, ARHGAP27, ARHGAP30, ARHGAP4, ARHGAP45, ARHGAP9, ARHGEF1, ARRB2, ATG16L2, C11orf21, C19orf38,
C5AR1, CCDC88B, CCR1, CD300LB, CD4, CD53, CDC42SE1, CEACAM3, CFP, CLEC12A, CORO1A, COTL1, CPPED1, CSF2RB, CSK, CTSS, CXCR1, CXCR2, CYBB, CYTH1, CYTH4, DOCK2, DOCK8, DOK2, DOK3,
DPEP2, EFHD2, EHBP1L1, ELF4, EMILIN2, EVI2B, FCGR2C, FCGR3A, FCN1, FGD3, FGL2, FGR, FMNL1, FPR1, FPR2, FRAT1, GLIPR2, GLT1D1, GMIP, GNAI2, GPSM3, GRK2, GRK6, HCK, HCLS1,
HK3, HLA-A, HLA-B, HLA-C, HLA-E, HRH2, ICAM3, IGSF6, IL10RA, IL17RA, IL6R, ITGAM, ITGAX, ITGB2, JAML, KLF13, LAPTM5, LCP1, LCP2, LGALS9, LILRA1, LILRA2, LILRA6, LILRB2, LILRB3,
LITAF, LRRC25, LSP1, LYN, MAN2B1, MAP3K3, MNDA, MOB3A, MPEG1, MYO1F, MYO1G, MYO9B, NADK, NBEAL2, NCF1, NCF1B, NCF1C, NCF2, NCF4, NCKAP1L, NFAM1, NLRC4, NLRC5, NOD2, OSCAR,
P2RY13, PARVG, PIK3CD, PIK3R5, PILRA, PLBD1, PLCB2, PLEKHO2, PPM1M, PPP1R18, PRKCD, PSTPIP1, PTAFR, PTPN6, PTPRC, PTPRE, RAC2, RASGRP2, RASGRP4, RASSF2, RASSF5, RELT, RGS14, RHOG, RIN3,
RIPOR2, RNF166, RPS6KA1, SAMHD1, SASH3, SELPLG, SH3BP1, SHKBP1, SIGLEC14, SIGLEC5, SIGLEC9, SIPA1, SIRPB1, SIRPB2, SLC11A1, SLC12A6, SLC12A9, SLC15A3, SMAP2, SNX20, SPI1, SSH2, STAT6, STX11, STXBP2,
SUN2, SYK, TAGAP, TBXAS1, TCIRG1, TGFB1, THEMIS2, TLR1, TLR2, TLR4, TLR8, TMEM71, TNFRSF10C, TNFRSF1B, TREM1, TXNIP, TYROBP, UNC13D, VASP, VAV1, VNN2, VSIR, WAS, WIPF1, ZDHHC18
